# Severe intellectual disability-corpus callosum agenesis-facial dysmorphism-cerebellar ataxia syndrome

Organism: Homo sapiens
Source: Orphanet rare diseases and associated genes

A rare genetic neurological disorder characterized by congenital microcephaly, severe intellectual disability, hypertonia at birth lessening with age, ataxia, and specific dysmorphic facial features including hirsutism, low anterior hairline and bitemporal narrowing, arched, thick, and medially sparse eyebrows, long eyelashes, lateral upper eyelids swelling and a skin fold partially covering the inferior eyelids, low-set posteriorly rotated protruding ears, anteverted nares, and a full lower lip. Brain imaging shows partial to almost complete agenesis of the corpus callosum and variable degrees of cerebellar hypoplasia.

Associated genes (1):
- FRMD4A (FERM domain containing 4A): disease-causing germline mutation(s), PMID:25388005

Identifier: ORPHA:466688
Parent terms: is a Syndrome with a cerebellar malformation as a major feature; is a Syndrome with corpus callosum agenesis/dysgenesis as a major feature; is a Multiple congenital anomalies/dysmorphic syndrome-intellectual disability; is a Genetic syndrome with corpus callosum agenesis/dysgenesis as a major feature; is a Genetic syndrome with a cerebellar malformation as a major feature; is a Genetic multiple congenital anomalies/dysmorphic syndrome-intellectual disability
